microRNA set: regulation of neuron maturation (GO:0014041)
Species: Mus musculus
Database: miEAA, GO Annotations indirect mature

microRNAs (2):
- mmu-miR-124-3p
- mmu-miR-205-5p
